familial hyperaldosteronism II
Rattus norvegicus, Rat Genome Database disease ontology annotations

A familial hyperaldosteronism characterized by hypertension due to increased aldosterone, often with hypokalemia that has material basis in heterozygous mutation in the CLCN2 gene on chromosome 3q27.

Identifier: DOID:0061249
Synonyms: Familial Hyperaldosteronism, Type II; FH II; HALD2
Parent terms: is a autosomal dominant disease; is a familial hyperaldosteronism
Evidence codes: ISO sequence orthology; ISS sequence or structural similarity

Genes annotated directly (2):
- Clcn2 (chloride voltage-gated channel 2): ISO from ClinVar PMID:15505175; ISO from CTD PMID:29403011; ISS from MouseDO | susceptibility, ISO from OMIM
- Satb1 (SATB homeobox 1): ISO from ClinVar
